Organism: Homo sapiens
Source: Harmonizome dataset CCLE Cell Line Proteomics
Set type: cell line
Association: gene-cell line associations by differential expression of genes across cell lines
Measurement: protein expression by mass spectrometry

Genes (339):
PAFAH1B2, SEMA4B, C1orf116, GALK2, YOD1, COX17, NDE1, FCF1, CNOT4, CWC25, ARMH3, RECQL5, BCLAF3, RHOT1, BRAF, ITGA2B, MRPL36, MAP3K3, ANK2, NFYA, SHPK, M6PR, GFPT2, MAN2A2, HAGHL,
CDCP1, POLR3B, TMEM33, LRP4, ANAPC2, HERC1, ZC2HC1A, GSTM4, UBE2V2, LEF1, CDC50A, RTCA, SNRNP48, ULBP2, COG8, NOP10, RAP1GAP2, TSN, ZNF280D, ALDH1B1, CCDC25, COBL, TSC22D2, ZDHHC20, TBC1D20,
CHCHD5, GABARAPL1, FAM120B, PRMT1, LMNA, MTREX, ARHGAP15, VDAC1, ZFYVE19, SCEL, ALKBH7, PRSS8, MCM2, INTS4, CHFR, HIF1AN, CBS, PRORP, AVL9, SMC1A, RPRD1B, PCSK9, BICDL2, RPAIN, UBR1,
NCALD, UFM1, COL2A1, TOM1L1, TPM3, VPS51, SYTL1, KDM5A, LAMB3, CRABP1, ACYP2, PPP1R21, NOVA1, DDR2, INTS6, PYCR1, SENP6, USP36, PSMB3, ZC3H12C, WDR5, S100A13, HLA-B, PDIA5, PUM3,
SAP30L, S100A16, HNRNPAB, IL1RAP, RMI1, DDB2, CCL13, SNTB2, MBNL1, BCL9, ETF1, SMG9, TSEN54, ATP2C1, RHEBP1, C18ORF21, TRIM9, UBE2V1, PCDHGC3, SPC24, IRS1, SLC37A4, MAPRE2, ABHD17A, CLCN7,
PRPF38A, SS18L2, TMEM41B, ATP5IF1, PKM, AARS1, BOLA2, ZC3H10, MRPS12, TMEM179B, SETD3, ATRIP, FAM50A, AKT1, HEXIM2, TCEAL5, ATP6V1H, BLOC1S4, POP7, ELF2, GTPBP1, MFAP1, TRUB2, ZNF827, RXRB,
PARP1, SIRAL1, NUP42, TPR, CSNK2B, OAF, NSFL1C, UGDH, SUPV3L1, MTHFD2, TIMM29, NF1, MCM5, PLAT, SYNGR1, PAICS, NUS1P3, C5orf15, CSPP1, NUP54, SMAD2, CCDC124, CCSER2, ZNF532, HSPA5,
LCLAT1, DNAJB11, RC3H1, RAP1A, LGALS1, CUEDC1, ATP6V1D, STARD10, TLE3, PNMA5, TSPAN14, TAGLN, HDAC5, MRPL14, RBM8A, THOC6, SPTLC1, SLC27A1, RNPS1, TNFAIP3, MOCS3, CALM2, ADI1, MARK1, ROS1,
TBK1, RAP2C, CKAP5, GOSR2, NOP56, CHCHD4, CCT5, GAPDHS, COQ7, S100A14, SPINT2, ECHS1, NPEPPS, SOD2, THOP1, IQGAP1, KCNK1, XPOT, SLC9A6, PXK, TMEM131, PPP1R14B, TRMT61B, PHF12, YEATS4,
H1-10, DHDDS, STAT5A, CREBBP, PMS1, CCDC47, STK11IP, SLC18A1, WDR6, JDP2, PMM2, ARPC3, PLXNA1, MMS19, BSCL2, DOP1B, MARCKSL1, COQ8A, INTS15, FARSA, DKK1, SLC27A4, DNAJB2, RAI14, MTHFS,
TERF1, NHLRC3, AP5M1, OXSM, RYBP, LAMP1, NAB2, KIF1B, CUL4A, MSRA, PSEN1, PSMC4, GNPNAT1, EXOSC2, NDUFV3, ILKAP, EPPK1, CD59, TACC2, TSC22D4, GFM1, VPS72, ZNHIT3, PACS1, TRIP13,
NHSL1, AKAP12, ENY2, ISG20L2, RPS15, KATNA1, H1-5, EXOC3L4, ATL3, OSBPL1A, LAMA4, TUT1, RPUSD2, SLC11A2, DHX36, DNAAF2, ILF2, SETD1A, LZTS2, IRAG2, PDHB, YTHDF3, ANKRD16, PSMD11, SMUG1,
PPIA, ACADSB, ASF1B, LONP2, RBM34, UBAP1, SMYD2, KRT17, PHF8, PRKD2, ANKRD11, GPATCH11, CC2D1B, DDX49, ENOX1, RAP1GDS1, DKK3, ATAD5, MEIS1, ALDH1L2, TAF6L, TM9SF3, TCF20, HDIP1, HGH1,
CRMP1, SAPCD2, COX7A2L, APOBEC3G, HMGCR, LYSMD2, ELOC, ATP6V1B1, TRAPPC1, SPICE1, DDX55, LASP1, TMEM11, FUS

Set: JHH6_LIVER
Hepatocellular Carcinoma cell line (Cancer Cell Line Encyclopedia)
Link: https://depmap.org/portal/cell_line/JHH6_LIVER
